Set: Negative Regulation of Protein Kinase Activity (GO:0006469)
Species: Homo sapiens
Database: Enrichr library GO Biological Process 2026
Set type: genes annotated to a Gene Ontology biological process
Resource: http://www.geneontology.org/

Genes (29):
- ACP4 (acid phosphatase 4)
- ADAR (adenosine deaminase RNA specific)
- ADARB1 (adenosine deaminase RNA specific B1)
- AKT1S1 (AKT1 substrate 1)
- CDK5RAP3 (CDK5 regulatory subunit associated protein 3)
- CEACAM1 (CEA cell adhesion molecule 1)
- CEP43 (centrosomal protein 43)
- CEP85 (centrosomal protein 85)
- CHP1 (calcineurin like EF-hand protein 1)
- CORO1C (coronin 1C)
- DBNDD2 (dysbindin domain containing 2)
- DEPTOR (DEP domain containing MTOR interacting protein)
- GADD45A (growth arrest and DNA damage inducible alpha)
- GSKIP (GSK3B interacting protein)
- ITGB1BP1 (integrin subunit beta 1 binding protein 1)
- NOLC1 (nucleolar and coiled-body phosphoprotein 1)
- PPIA (peptidylprolyl isomerase A)
- PPM1E (protein phosphatase, Mg2+/Mn2+ dependent 1E)
- PTK6 (protein tyrosine kinase 6)
- PTPRC (protein tyrosine phosphatase receptor type C)
- PYCARD (PYD and CARD domain containing)
- RB1 (RB transcriptional corepressor 1)
- RTRAF (RNA transcription, translation and transport factor)
- SFN (stratifin)
- SRCIN1 (SRC kinase signaling inhibitor 1)
- TAF7 (TATA-box binding protein associated factor 7)
- TARBP2 (TARBP2 subunit of RISC loading complex)
- THY1 (Thy-1 cell surface antigen)
- YWHAG (tyrosine 3-monooxygenase/tryptophan 5-monooxygenase activation protein gamma)
